# PROCHLORPERAZINE

Organism: Homo sapiens
Source: Harmonizome dataset DGIdb Drug Targets 2026
Set type: drug
Association: protein-drug associations by data aggregation and curation
Measurement: association by data aggregation

A member of the class of phenothiazines that is 10H-phenothiazine having a chloro substituent at the 2-position and a 3-(4-methylpiperazin-1-yl)propyl group at the N-10 position. (Chemical Entities of Biological Interest Ontology, CHEBI_8435)

Genes (23):
KCNE1, IL2, DRD2, RAPGEF4, DRD4, DRD1, DRD3, MPHOSPH8, CYP2D6, CBX1, HRH1, CYP2C9, HTR2A, CYP2C19, ATXN2, BAZ2B, IDH1, CYP3A4, KDM4A, TP53, GMNN, CYP1A2, EHMT2

Link: https://dgidb.org/results?searchType=drug&searchTerms=PROCHLORPERAZINE
